microRNA set: CCNT1
Species: Homo sapiens
Database: miEAA, miRTarBase mature

microRNAs (97):
hsa-miR-103a-3p, hsa-miR-107, hsa-miR-1250-3p, hsa-miR-1266-3p, hsa-miR-128-3p, hsa-miR-1304-5p, hsa-miR-1343-3p, hsa-miR-153-5p, hsa-miR-15a-5p, hsa-miR-15b-5p, hsa-miR-16-2-3p, hsa-miR-16-5p, hsa-miR-195-3p, hsa-miR-195-5p, hsa-miR-198, hsa-miR-212-5p, hsa-miR-216a-3p, hsa-miR-221-5p, hsa-miR-2467-3p, hsa-miR-2467-5p, hsa-miR-27b-3p, hsa-miR-31-5p, hsa-miR-3128, hsa-miR-3188, hsa-miR-3189-3p,
hsa-miR-3190-5p, hsa-miR-320e, hsa-miR-335-5p, hsa-miR-3611, hsa-miR-362-5p, hsa-miR-3622a-3p, hsa-miR-3622b-3p, hsa-miR-3622b-5p, hsa-miR-3650, hsa-miR-3660, hsa-miR-3681-3p, hsa-miR-3926, hsa-miR-3975, hsa-miR-424-5p, hsa-miR-4287, hsa-miR-4326, hsa-miR-4421, hsa-miR-4434, hsa-miR-4469, hsa-miR-4516, hsa-miR-4524a-5p, hsa-miR-4524b-5p, hsa-miR-4526, hsa-miR-4531, hsa-miR-4642,
hsa-miR-4668-3p, hsa-miR-4685-3p, hsa-miR-4786-5p, hsa-miR-4802-3p, hsa-miR-4802-5p, hsa-miR-485-5p, hsa-miR-497-5p, hsa-miR-500a-5p, hsa-miR-500b-5p, hsa-miR-503-5p, hsa-miR-544b, hsa-miR-548ao-5p, hsa-miR-548ax, hsa-miR-548c-3p, hsa-miR-548s, hsa-miR-5583-3p, hsa-miR-5585-5p, hsa-miR-562, hsa-miR-5697, hsa-miR-5699-3p, hsa-miR-5703, hsa-miR-646, hsa-miR-649, hsa-miR-6509-5p, hsa-miR-6514-5p,
hsa-miR-6719-3p, hsa-miR-6730-3p, hsa-miR-6748-3p, hsa-miR-6756-5p, hsa-miR-6765-3p, hsa-miR-6765-5p, hsa-miR-6766-5p, hsa-miR-6783-3p, hsa-miR-6800-5p, hsa-miR-6802-5p, hsa-miR-6809-5p, hsa-miR-6818-5p, hsa-miR-6838-5p, hsa-miR-6849-3p, hsa-miR-6867-3p, hsa-miR-6867-5p, hsa-miR-6884-5p, hsa-miR-7113-3p, hsa-miR-7162-3p, hsa-miR-8060, hsa-miR-8073, hsa-miR-8076
